Organism: Homo sapiens
Source: DGIdb

Targets (9):
- CYP2E1 (cytochrome P450 family 2 subfamily E member 1): PharmGKB
- SLCO1B1 (solute carrier organic anion transporter family member 1B1): PharmGKB
- PML (PML nuclear body scaffold): CIViC
- SULT2B1 (sulfotransferase family 2B member 1): PharmGKB
- ADH1A (alcohol dehydrogenase 1A (class I), alpha polypeptide): PharmGKB
- SLC22A12 (solute carrier family 22 member 12): PharmGKB
- CHEK1 (checkpoint kinase 1): NCI
- CD33 (CD33 molecule): antibody, binder; ChEMBL, GuideToPharmacology, PharmGKB, TEND, TTD, TdgClinicalTrial
- ABCB1 (ATP binding cassette subfamily B member 1): NCI

Compound: GEMTUZUMAB OZOGAMICIN
